Compound: YL-109
Species: Homo sapiens
Database: Probes & Drugs

Targets (11):
- GLA (galactosidase alpha): biochemical pActivity 4.45
- GAA (alpha glucosidase): biochemical pActivity 4.57
- HPGD (15-hydroxyprostaglandin dehydrogenase): biochemical pActivity 4.8
- DYRK1A (dual specificity tyrosine phosphorylation regulated kinase 1A): biochemical pActivity 5.11
- PHKA2 (phosphorylase kinase regulatory subunit alpha 2): biochemical pActivity 4.55
- KDM4E (lysine demethylase 4E): biochemical pActivity 4.55
- SMN1 (survival of motor neuron 1, telomeric): biochemical pActivity 4.75
- MAPT (microtubule associated protein tau): biochemical pActivity 5.0
- RAB9A (RAB9A, member RAS oncogene family): biochemical pActivity 5.85
- ALDH1A1 (aldehyde dehydrogenase 1 family member A1): biochemical pActivity 4.65
- IMPA1 (inositol monophosphatase 1): biochemical pActivity 4.7
